GO term: sperm fibrous sheath
Species: Rattus norvegicus
Database: Gene Ontology annotations
Description: A cytoskeletal structure surrounding the axoneme and outer dense fibers of the sperm flagellum. Consists of two longitudinal columns connected by closely arrayed semicircular ribs that assemble from distal to proximal throughout spermiogenesis. The fibrous sheath probably influences the degree of flexibility, plane of flagellar motion, and the shape of the flagellar beat.
Identifier: GO:0035686
Synonyms: flagellar fibrous sheath; flagellum fibrous sheath
Parent terms: is a cellular anatomical structure; part of sperm flagellum
Aspect: cellular component
Evidence codes: IBA biological aspect of ancestor; IDA direct assay; IEA electronic annotation; ISO sequence orthology

Genes annotated directly (8):
- Akap4 (A-kinase anchoring protein 4): is active in, IBA; ISO | located in, ISO
- Cabyr (calcium binding tyrosine phosphorylation regulated): is active in, IBA | located in, IEA; ISO
- Nme8 (NME/NM23 family member 8): located in, IDA PMID:12909633
- Fscb (fibrous sheath CABYR binding protein): is active in, IBA | located in, ISO
- Gstm5 (glutathione S-transferase, mu 5): located in, IEA; ISO
- Akap14 (A-kinase anchoring protein 14): located in, IDA PMID:9208934
- Pgk2 (phosphoglycerate kinase 2): is active in, IBA | located in, ISO
- Akap3 (A-kinase anchoring protein 3): is active in, ISO | located in, IEA; ISO

Genes annotated directly: located in, ISO (5):
Flacc1, Ldha, Tsga10, Gapdhs, Spa17
